Organism: Homo sapiens
Source: Harmonizome dataset GO Biological Process Annotations 2015
Set type: biological process

Genes (149):
- ABI1 (abl interactor 1)
- ACVR2A (activin A receptor type 2A)
- ACVR2B (activin A receptor type 2B)
- ALDH1A2 (aldehyde dehydrogenase 1 family member A2)
- ALX1 (ALX homeobox 1)
- ALX4 (ALX homeobox 4)
- APC (APC regulator of Wnt signaling pathway)
- ARC (activity regulated cytoskeleton associated protein)
- ATM (ATM serine/threonine kinase)
- ATP6AP2 (ATPase H+ transporting accessory protein 2)
- AXIN1 (axin 1)
- BARX1 (BARX homeobox 1)
- BASP1 (brain abundant membrane attached signal protein 1)
- BMP2 (bone morphogenetic protein 2)
- BMP4 (bone morphogenetic protein 4)
- BMPR1A (bone morphogenetic protein receptor type 1A)
- BMPR2 (bone morphogenetic protein receptor type 2)
- BPTF (bromodomain PHD finger transcription factor)
- BTG2 (BTG anti-proliferation factor 2)
- CDON (cell adhesion associated, oncogene regulated)
- CDX1 (caudal type homeobox 1)
- CDX2 (caudal type homeobox 2)
- CDX4 (caudal type homeobox 4)
- CELSR1 (cadherin EGF LAG seven-pass G-type receptor 1)
- CELSR2 (cadherin EGF LAG seven-pass G-type receptor 2)
- CER1 (cerberus 1, DAN family BMP antagonist)
- CRB2 (crumbs cell polarity complex component 2)
- CRKL (CRK like proto-oncogene, adaptor protein)
- CTNNBIP1 (catenin beta interacting protein 1)
- CYP26A1 (cytochrome P450 family 26 subfamily A member 1)
- CYP26C1 (cytochrome P450 family 26 subfamily C member 1)
- DLL1 (delta like canonical Notch ligand 1)
- DLL3 (delta like canonical Notch ligand 3)
- EMX2 (empty spiracles homeobox 2)
- EP300 (EP300 lysine acetyltransferase)
- FEZF1 (FEZ family zinc finger 1)
- FEZF2 (FEZ family zinc finger 2)
- FOXB1 (forkhead box B1)
- FOXC1 (forkhead box C1)
- FOXC2 (forkhead box C2)
- FOXF1 (forkhead box F1)
- FOXH1 (forkhead box H1)
- GATA4 (GATA binding protein 4)
- GDF11 (growth differentiation factor 11)
- GLI3 (GLI family zinc finger 3)
- GRSF1 (G-rich RNA sequence binding factor 1)
- HES7 (hes family bHLH transcription factor 7)
- HHEX (hematopoietically expressed homeobox)
- HIPK1 (homeodomain interacting protein kinase 1)
- HIPK2 (homeodomain interacting protein kinase 2)
- HNF1B (HNF1 homeobox B)
- HOXA1 (homeobox A1)
- HOXA10 (homeobox A10)
- HOXA11 (homeobox A11)
- HOXA2 (homeobox A2)
- HOXA3 (homeobox A3)
- HOXA4 (homeobox A4)
- HOXA5 (homeobox A5)
- HOXA6 (homeobox A6)
- HOXA7 (homeobox A7)
- HOXA9 (homeobox A9)
- HOXB1 (homeobox B1)
- HOXB2 (homeobox B2)
- HOXB3 (homeobox B3)
- HOXB4 (homeobox B4)
- HOXB5 (homeobox B5)
- HOXB6 (homeobox B6)
- HOXB7 (homeobox B7)
- HOXB8 (homeobox B8)
- HOXB9 (homeobox B9)
- HOXC10 (homeobox C10)
- HOXC11 (homeobox C11)
- HOXC13 (homeobox C13)
- HOXC4 (homeobox C4)
- HOXC5 (homeobox C5)
- HOXC6 (homeobox C6)
- HOXC8 (homeobox C8)
- HOXC9 (homeobox C9)
- HOXD10 (homeobox D10)
- HOXD11 (homeobox D11)
- HOXD13 (homeobox D13)
- HOXD3 (homeobox D3)
- HOXD9 (homeobox D9)
- HTT (huntingtin)
- IFT88 (intraflagellar transport 88)
- KAT2A (lysine acetyltransferase 2A)
- KMT2A (lysine methyltransferase 2A)
- LEF1 (lymphoid enhancer binding factor 1)
- LFNG (LFNG O-fucosylpeptide 3-beta-N-acetylglucosaminyltransferase)
- LHX1 (LIM homeobox 1)
- LRP5 (LDL receptor related protein 5)
- LRP6 (LDL receptor related protein 6)
- MIB1 (MIB E3 ubiquitin protein ligase 1)
- MLLT3 (MLLT3 super elongation complex subunit)
- MSGN1 (mesogenin 1)
- MSX1 (msh homeobox 1)
- MSX2 (msh homeobox 2)
- MYF5 (myogenic factor 5)
- MYF6 (myogenic factor 6)
- NCKAP1 (NCK associated protein 1)
- NEUROD1 (neuronal differentiation 1)
- NKX3-1 (NK3 homeobox 1)
- NOTCH1 (notch receptor 1)
- NR2F2 (nuclear receptor subfamily 2 group F member 2)
- OSR1 (odd-skipped related transcription factor 1)
- OTX1 (orthodenticle homeobox 1)
- PALB2 (partner and localizer of BRCA2)
- PAX1 (paired box 1)
- PAX6 (paired box 6)
- PBX1 (PBX homeobox 1)
- PBX3 (PBX homeobox 3)
- PCDH8 (protocadherin 8)
- PCGF2 (polycomb group ring finger 2)
- PCSK5 (proprotein convertase subtilisin/kexin type 5)
- PLXNA2 (plexin A2)
- POFUT1 (protein O-fucosyltransferase 1)
- PRKDC (protein kinase, DNA-activated, catalytic subunit)
- PSEN1 (presenilin 1)
- PSEN2 (presenilin 2)
- RARG (retinoic acid receptor gamma)
- RING1 (ring finger protein 1)
- RIPPLY2 (ripply transcriptional repressor 2)
- ROR2 (ROR family WNT receptor 2)
- SCMH1 (Scm polycomb group protein homolog 1)
- SEMA3C (semaphorin 3C)
- SF3B1 (splicing factor 3b subunit 1)
- SIX3 (SIX homeobox 3)
- SMAD2 (SMAD family member 2)
- SMAD3 (SMAD family member 3)
- SMO (smoothened, frizzled class receptor)
- SOX17 (SRY-box transcription factor 17)
- TBX1 (T-box transcription factor 1)
- TBX18 (T-box transcription factor 18)
- TBXT (T-box transcription factor T)
- TCAP (titin-cap)
- TCF15 (transcription factor 15)
- TGFBR1 (transforming growth factor beta receptor 1)
- TP53 (tumor protein p53)
- TSHZ1 (teashirt zinc finger homeobox 1)
- TULP3 (TUB like protein 3)
- VANGL2 (VANGL planar cell polarity protein 2)
- WNT1 (Wnt family member 1)
- WNT5A (Wnt family member 5A)
- WT1 (WT1 transcription factor)
- XRCC2 (X-ray repair cross complementing 2)
- YY1 (YY1 transcription factor)
- ZBTB16 (zinc finger and BTB domain containing 16)
- ZEB2 (zinc finger E-box binding homeobox 2)
- ZIC3 (Zic family zinc finger 3)

Gene set: anterior/posterior pattern specification
The regionalization process in which specific areas of cell differentiation are determined along the anterior-posterior axis. The anterior-posterior axis is defined by a line that runs from the head or mouth of an organism to the tail or opposite end of the organism. (Gene Ontology, GO_0009952)
Link: http://amigo.geneontology.org/amigo/term/GO:0009952
